Disease: severe congenital neutropenia 4
Species: Homo sapiens
Database: Alliance of Genome Resources disease annotations
Description: A severe congenital neutropenia that has material basis in homozygous or compound heterozygous mutation in the G6PC3 gene on chromosome 17q21.31.
Identifier: DOID:0112136
Synonyms: autosomal recessive severe congenital neutropenia due to G6PC3 deficiency; G6PC3-RELATED CONDITION; SCN4; severe congenital neutropenia, autosomal recessive 4; severe congenital neutropenia-pulmonary hypertension-superficial venous angiectasis syndrome
Parent terms: is a severe congenital neutropenia; is a autosomal recessive disease
Evidence codes: IAGP association of genotype and phenotype

Associated genes (1):
- G6PC3 (glucose-6-phosphatase catalytic subunit 3): implicated, IAGP
